Organism: Macaca mulatta
Source: Gene Ontology annotations
Aspect: cellular component
Evidence codes: IBA biological aspect of ancestor; IEA electronic annotation

Genes annotated directly (1):
- F6ZX97: is active in, IBA

Genes annotated directly: located in, IEA (4):
- JPH1 (junctophilin 1)
- JPH2 (junctophilin 2)
- JPH3 (junctophilin 3)
- JPH4 (junctophilin 4)

GO term: junctional sarcoplasmic reticulum membrane
The part of the sarcoplasmic reticulum membrane that contains calcium release channels, is devoted to calcium release and is juxtaposed to transverse tubule membrane. The junctional sarcoplasmic reticulum membrane consists of the junctional region of the terminal cisterna membrane.
Identifier: GO:0014701
Parent terms: is a sarcoplasmic reticulum membrane
